NUPL2
Homo sapiens, Enrichr library Enrichr Submissions TF-Gene Coocurrence

Set type: genes that most often occur with a transcription factor in gene lists submitted by users
Resource: http://amp.pharm.mssm.edu/Enrichr

Genes (299):
ACTB ADK AGO2 AIMP2 ANLN ARF4 ARHGAP18 AURKA AURKB BCLAF1 BHLHE40 BIRC5 BRCA1 BRIP1 BRIX1 BTG2 BUB1B BZW2 CAD CAMTA1 CAT CBX3 CCNA2 CCNB1 CCND1
CCND2 CCNE2 CCNL1 CCNT2 CCT2 CCT6A CD44 CD55 CDC20 CDC25A CDC6 CDCA7 CDK1 CDK6 CDKN1A CEBPB CELSR1 CEMIP2 CHD6 CHEK2 CISD1 CISD2 COLEC11 CREM CSE1L
CSTF3 CTDSP2 CTPS1 CUL2 CYCS DARS1 DCTPP1 DDIT4 DDOST DDR2 DDX1 DDX18 DDX20 DDX21 DDX56 DHX15 DLC1 DLGAP5 DNAJB6 DNPEP DPYSL2 DUSP6 ECT2 EGR1 EIF4A2
EIF5 ENC1 ENO1 EPRS1 ETS2 EZH2 FADS1 FANCA FDFT1 FEM1C FEN1 FIGNL1 FLNB FOS GADD45B GAPDH GARS1 GART GCH1 GDF15 GEMIN6 GLO1 GNAS GNL3 GPI
GPNMB GTPBP4 H1-2 HHAT HMGB1 HMGB2 HNRNPA1 HNRNPA2B1 HNRNPAB HNRNPC HNRNPD HNRNPM HNRNPU HOOK1 HOOK2 HSP90AA1 HSPA8 HSPA9 HSPH1 IARS1 ID1 ID2 IDE IER3 IFRD1
IGF2BP3 ILF2 INSIG1 IRS2 ITM2C JUN KIF11 KIF2C KLF6 KLHDC4 KLHL7 KNTC1 KPNA2 LBR LGALS3 LMNA LMNB1 LRIG1 LSM5 LUC7L3 LYPLA1 LYRM2 MAD2L1 MALSU1 MAT2A
MAT2B MATR3 MCM2 MCM3 MCM4 MCM6 MCM7 MDH1 MLF2 MRPL3 MRPL35 MRPL41 MRPL9 MRPS12 MRPS7 MYC NAP1L1 NASP NCBP2 NCOA3 NDC80 NDRG1 NFIB NIFK NMD3
NOC3L NOL11 NOL6 NOL7 NOP2 NOP56 NOP58 NR3C1 NT5C2 NUCKS1 NUCLEOLIN NUF2 NUFIP2 NUP107 NUP153 NUP205 NUP35 NUP37 NUP43 NUP50 NUP54 NUP85 NUP93 NUP98 ORC5
PABPC1 PAICS PARP1 PBK PCNA PDPK1 PFKFB3 PGF PHLDA1 PIGU PIK3R1 PITRM1 PKN1 PLK1 PMAIP1 POLR1B POLR1G POLR2D POPDC1 PPIL1 PPP1CC PRC1 PRG2 PRKCSH PRNP
PSAT1 PTBP1 PTP4A3 PXDN RACGAP1 RAN RBM39 RFC3 RFC4 RHOB RIOK2 RNPS1 RPL31 RPS24 RRM1 RRM2 RRP15 RRS1 RSL1D1 RUVBL1 SAT2 SERBP1 SERPINB8 SFPQ SGK1
SKP2 SLBP SLC2A1 SLC38A2 SLC3A2 SMC2 SNRPA1 SNRPB SOAT2 SOCS2 SRCAP SRSF1 SRSF3 SRSF7 STAT1 STK39 SUB1 SYNCRIP TBL1XR1 TFAM TFB1M TFB2M TFRC TGDS TIA1
TIAL1 TMPO TOP2A TPR TPX2 TRA2B TRAF3 TRAP1 TTK TUBB TXNIP UBAP2 UBE2C UBE2T UHRF1 WNK1 XPO1 XRCC5 YARS2 YWHAZ ZFAND1 ZFP36L1 ZMYND8 ZNF148
